# abnormality of myeloid leukocytes

Organism: Homo sapiens
Source: Harmonizome dataset HPO Gene-Disease Associations
Set type: phenotype
Association: gene-phenotype associations by mapping disease genes to disease phenotypes
Measurement: association by data aggregation

An abnormality of myeloid leukocytes. (Human Phenotype Ontology, HP_0010974)

Genes (166):
ABCC9, ABCD4, ACTC1, ACTN2, ADA, ADAM17, AGA, AK2, AP3B1, ATRX, BAG3, BLNK, BTK, CAPN3, CASP10, CD247, CD27, CD40, CD40LG, CD79A, CD79B, CEBPE, CHD7, CIITA, CRYAB,
CSRP3, CTC1, CXCR4, CYBA, CYBB, DCLRE1C, DES, DKC1, DMD, DNMT3B, DOCK8, DOLK, DSG2, EIF2AK3, ELANE, FANCA, FANCC, FANCD2, FANCE, FANCG, FAS, FASLG, FBXL4, FHL2, FKTN,
FMO3, FTCD, G6PC3, GATA1, GATA2, GATAD1, GFI1, GLB1, GPI, GSS, HAX1, HLA-B, ICOS, IGHM, IGHV4-34, IGLL1, IKBKG, IL2RG, IL7R, IRAK4, JAGN1, KIT, LAMA4, LAMTOR2, LBR,
LDB3, LIG4, LIPA, LMBRD1, LRRC8A, LYST, MMAA, MMAB, MMACHC, MMUT, MYBPC3, MYD88, MYH6, MYH7, MYH9, MYPN, NCF1, NCF2, NCF4, NEU1, NEXN, NHP2, NOD2, NOP10, NPC1,
NPC2, NSUN2, PCCA, PCCB, PDGFRA, PGM3, PIK3R1, PLN, PNP, PRDM16, PRF1, PSEN1, PSEN2, RAB27A, RAC2, RAF1, RAG1, RAG2, RBM20, RBM8A, RECQL4, RFX5, RFXANK, RFXAP, RMRP,
RPS19, RTEL1, SBDS, SCN5A, SDHA, SGCD, SLC35A1, SLC35C1, SLC37A4, SLC46A1, SLC7A7, SMARCAL1, SMPD1, STAT3, STK4, STX11, STXBP2, TAFAZZIN, TCAP, TCF3, TCN2, TERC, TERT, TINF2, TMPO,
TNNC1, TNNI3, TNNT2, TPM1, TTN, TXNRD2, UNC13D, USB1, VCL, VPS13B, VPS45, WAS, WIPF1, WRAP53, XIAP, ZBTB24

Link: http://compbio.charite.de/hpoweb/showterm?id=HP:0010974
